# exencephaly

Organism: Mus musculus
Source: Mouse Genome Informatics, Mammalian Phenotype annotations of single-gene genotypes

neurocranial defects resulting in exposure or extrusion of the brain

Genes whose perturbation gives this phenotype (255):
- exma: exma/Y PMID:11956759; exma/exma<+> PMID:11956759
- Tiam1: Tiam1<Gt(CSJ260)Byg>/Tiam1<Gt(CSJ260)Byg> PMID:22661025
- Sp8: Sp8<tm1Smb>/Sp8<tm1Smb> PMID:14526104; Sp8<tm1Aman>/Sp8<tm1Aman> PMID:14597661
- Nf1: Nf1<tm1Fcr>/Nf1<tm1Fcr> PMID:7926784
- Mirc20: Mirc20<tm1.1Blel>/Mirc20<tm1.1Blel> PMID:26212322
- Pip5k1c: Pip5k1c<Gt(XD096)Byg>/Pip5k1c<Gt(XD096)Byg> PMID:17609388
- Mks1: Mks1<krc>/Mks1<krc> PMID:19776033
- Luzp1: Luzp1<tm1Acch>/Luzp1<tm1Acch> PMID:18801334
- Tctn2: Tctn2<tm1.1Reit>/Tctn2<tm1.1Reit> PMID:21565611
- Hmgxb3: Hmgxb3<tm1a(EUCOMM)Wtsi>/Hmgxb3<tm1a(EUCOMM)Wtsi>
- Mthfd1l (methylenetetrahydrofolate dehydrogenase (NADP+ dependent) 1-like): Mthfd1l<tm1b(EUCOMM)Wtsi>/Mthfd1l<tm1b(EUCOMM)Wtsi> PMID:23267094
- Msx1: Msx1<tm2.1(cre/ERT2)Bero>/Msx1<tm1Bero> PMID:23090744
- Kif3b: Kif3b<tm1Noh>/Kif3b<tm1Noh> PMID:9865700
- Mut778: Mut778/Mut778<+>
- Ift140: Ift140<cauli>/Ift140<cauli> PMID:23469164; Ift140<tm1b(KOMP)Wtsi>/Ift140<tm1b(KOMP)Wtsi> PMID:24009529
- Bmp7: Bmp7<tm1Rob>/Bmp7<tm1Rob> PMID:7590254; Bmp7<tm1.2Dgra>/Bmp7<tm1.2Dgra> PMID:19127565
- Pax6: Pax6<Sey-2H>/Pax6<+>; Pax6<Sey-Dey>/Pax6<+> PMID:103464
- Emg1: Emg1<tm1.1Btr>/Emg1<tm1.1Btr> PMID:25708872
- Pygo2: Pygo2<tm1.2Xdai>/Pygo2<tm1.2Xdai> PMID:17458864
- Crkl: Crkl<tm1d(EUCOMM)Hmgu>/Crkl<tm1d(EUCOMM)Hmgu> PMID:38696583
- Kmt2b (lysine (K)-specific methyltransferase 2B): Kmt2b<Gena263>/Kmt2b<tm1Afst> PMID:23826075; Kmt2b<Gena263>/Kmt2b<Gena263> PMID:23826075
- Gtf2i (general transcription factor II I): Gtf2i<Gt(XE029)Byg>/Gtf2i<Gt(XE029)Byg> PMID:19109438; Gtf2i<Gt(XE029)Byg>/Gtf2i<+> PMID:19109438
- Brca1 (breast cancer 1, early onset): Brca1<tm1Bhk>/Brca1<tm1Bhk> PMID:8563759; Brca1<tm2.1Cxd>/Brca1<tm2.1Cxd> PMID:11431698
- Abi1: Abi1<tm1.2Lko>/Abi1<tm1.2Lko> PMID:21482783
- Mbd4: Mbd4/Ift122<tm1Abc>/Mbd4/Ift122<tm1Abc> PMID:19000668
- Hdac8: Hdac8<tm1.2Eno>/Y PMID:19605684; Hdac8<tm1.2Eno>/Hdac8<tm1.2Eno> PMID:19605684; Hdac8<tm1.2Eno>/Hdac8<+> PMID:19605684
- Opa1: Opa1<lilr3>/Opa1<lilr3> PMID:15755804; Opa1<lilr3>/Opa1<lilr3> PMID:20652258
- Map3k4: Map3k4<tm1Glj>/Map3k4<tm1Glj> PMID:16199873; Map3k4<byg>/Map3k4<byg> PMID:19753101
- Intu: Intu<tm1.2Aliu>/Intu<tm1.2Aliu> PMID:20067783; Intu<dtm>/Intu<dtm> PMID:25774014
- Wdr19: Wdr19<twto>/Wdr19<twto> PMID:22228095
- Amt: Amt<Gt(OST181110)Lex>/Amt<Gt(OST181110)Lex> PMID:22171071; Amt<em1(IMPC)Tcp>/Amt<em1(IMPC)Tcp>
- Marcksl1: Marcksl1<tm1Stl>/Marcksl1<tm1Stl> PMID:8700893
- Slc39a4 (solute carrier family 39 (zinc transporter), member 4): Slc39a4<tm1Gka>/Slc39a4<+> PMID:17483098
- Rgma: Rgma<tm1Arbr>/Rgma<tm1Arbr> PMID:14749425
- Gtf2ird1 (general transcription factor II I repeat domain-containing 1): Gtf2ird1<Gt(XE465)Byg>/Gtf2ird1<Gt(XE465)Byg> PMID:19109438; Gtf2ird1<Gt(XE465)Byg>/Gtf2ird1<+> PMID:19109438
- Spint2: Spint2<Gt(KST272)Byg>/Spint2<Gt(KST272)Byg> PMID:22952456
- Hdac4: Hdac4<tm1Eno>/Hdac4<tm1Eno> PMID:15537544
- Megf8: Megf8<tm1.1Ddg>/Megf8<tm1.1Ddg> PMID:24052814
- Otx2: Otx2<tm1Sia>/Otx2<tm4Sia> PMID:11820816; Otx2<tm3(otd)Asim>/Otx2<tm3(otd)Asim> PMID:11731460; Otx2<tm2Asim>/Otx2<tm2Asim> PMID:11532921; 1 more
- Trim37: mul/mul PMID:21305688
- Pgap2: Pgap2<clpex>/Pgap2<clpex> PMID:21515572
- Dync2h1: Dync2h1<lln>/Dync2h1<lln> PMID:16061793; Dync2h1<pol>/Dync2h1<pol>
- Cep41: Cep41<Gt(AW0157)Wtsi>/Cep41<Gt(AW0157)Wtsi> PMID:22246503
- Htt: Htt<tm1Mem>/Htt<tm7Mem> PMID:9398841
- Kat2a: Kat2a<tm2Roth>/Kat2a<tm2Roth> PMID:17325035; Kat2a<tm3Roth>/Kat2a<tm3Roth> PMID:18330926; Kat2a<tm1Roth>/Kat2a<tm3Roth> PMID:18330926; 1 more
- Kif7: Kif7<tm1.2Hui>/Kif7<tm1.2Hui> PMID:19549984; Kif7<tm1Lex>/Kif7<tm1Lex> PMID:19592253; Kif7<b2b2254Clo>/Kif7<b2b2254Clo>
- Mkks: Mkks<Gt(OST367255)Lex>/Mkks<Gt(OST367255)Lex> PMID:16170314
- Piga: Piga<tm1.1Tak>/Piga<+> PMID:10092065
- Palld: Palld<tm1Zgwg>/Palld<tm1Zgwg> PMID:15950489
- excph: excph/excph PMID:11818962
- Hic1: Hic1<tm1Sbb>/Hic1<tm1Sbb> PMID:10655551
- Ubn2: Ubn2<em1(IMPC)Tcp>/Ubn2<em1(IMPC)Tcp>
- Arhgap35 (Rho GTPase activating protein 35): Arhgap35<tm1Jset>/Arhgap35<tm1Jset> PMID:11044403; Arhgap35<m1Bchd>/Arhgap35<m1Bchd> PMID:26859289; Arhgap35<tm1Jset>/Arhgap35<tm1Jset> PMID:26859289; 1 more
- Ift88: Ift88<cbbs>/Ift88<cbbs> PMID:19036983
- Hspg2: Hspg2<tm1Nid>/Hspg2<tm1Nid> PMID:10545953; Hspg2<tm1Ref>/Hspg2<tm1Ref> PMID:10579729; Hspg2<tm1Ref>/Hspg2<tm1Ref> PMID:16873583
- Nuak2: Nuak2<tm1Esu>/Nuak2<tm1Esu> PMID:18307533; Nuak2<tm1Sia>/Nuak2<tm1Sia> PMID:22689267
- Por: Por<tm1Cbk>/Por<tm1Cbk> PMID:11742006
- Gramd1b: Gramd1b<em1(IMPC)J>/Gramd1b<em1(IMPC)J>
- Cfl1: Cfl1<tm1.2Wit>/Cfl1<tm1.2Wit> PMID:23406901; Cfl1<c5>/Cfl1<c5> PMID:23406901
- Trp53bp2: Trp53bp2<tm1Xlu>/Trp53bp2<tm1Xlu> PMID:27447114
- Smad2: Smad2<tm4(SMADH3)Rob>/Smad2<tm4(SMADH3)Rob> PMID:15630024
- Atmin: Atmin<gpg6>/Atmin<gpg6> PMID:19235720; Atmin<tm1.1Axbe>/Atmin<tm1.1Axbe> PMID:20889973; Atmin<tm1.1Jhh>/Atmin<tm1.1Jhh> PMID:20975950; 3 more
- Nup133: Nup133<mermaid>/Nup133<mermaid> PMID:18539113
- Ybx1 (Y box protein 1): Ybx1<tm1Ley>/Ybx1<tm1Ley> PMID:15899865; Ybx1<tm1Ley>/Ybx1<tm1Ley> PMID:16954378; Ybx1<tm1Tuch>/Ybx1<tm1Tuch> PMID:17082189
- Hsd17b2: Hsd17b2<tm1Mpo>/Hsd17b2<tm1Mpo> PMID:18048640
- 31bex: 31bex/31bex PMID:15755804
- Atp2c1: Atp2c1<tm1Ges>/Atp2c1<tm1Ges> PMID:17597066
- crn: crn/crn PMID:6391574
- Vcl: Vcl<tm1.1Whz>/Vcl<tm1.1Whz> PMID:20644727
- Cecr2 (CECR2, histone acetyl-lysine reader): Cecr2<Gt(pGT1)1Hemc>/Cecr2<Gt(pGT1)1Hemc> PMID:15640247; Cecr2<Gt(pGT1)1Hemc>/Cecr2<+> PMID:15640247; Cecr2<Gt(pGT1)1Hemc>/Cecr2<Gt(pGT1)1Hemc> PMID:22045912; 1 more
- gpg3: gpg3/gpg3 PMID:19235720
- Tcf7l1 (transcription factor 7 like 1 (T cell specific, HMG box)): Tcf7l1<tm1.1Bjme>/Tcf7l1<tm1.1Bjme> PMID:22573616
- Zic5: Zic5<tm1Jaru>/Zic5<tm1Jaru> PMID:15136147; Zic5<tm1Sia>/Zic5<tm1Sia> PMID:15736266
- Mut1264: Mut1264/Mut1264<+>
- Bmp2: Bmp2<tm1Brd>/Bmp2<tm1Mis> PMID:18769073
- g2e: g2e/g2e PMID:15755804
- Sowahb: Sowahb<m1Tc>/Sowahb<m1Tc> PMID:22384391
- Atp13a1: Atp13a1<em1(IMPC)Tcp>/Atp13a1<em1(IMPC)Tcp>
- Coro1c: Coro1c<tm1a(KOMP)Wtsi>/Coro1c<tm1a(KOMP)Wtsi>
- Calr: Calr<tm1Star>/Calr<tm1Star> PMID:10739657
- Inpp5e: Inpp5e<tm1.2Ssch>/Inpp5e<tm1.2Ssch> PMID:19668215; Inpp5e<m1Tc>/Inpp5e<m1Tc> PMID:22384391
- F10ex: F10ex/F10ex PMID:15755804; F10ex/F10ex<+> PMID:15755804
- Zbtb14: Zbtb14<b2b1982Clo>/Zbtb14<b2b1982Clo>
- C2cd3: C2cd3<hty>/C2cd3<hty> PMID:19004860; C2cd3<Gt(AG0177)Wtsi>/C2cd3<Gt(AG0177)Wtsi> PMID:19004860; C2cd3<em1Brgm>/C2cd3<em1Brgm> PMID:34211969
- Cdk20: Cdk20<tm1.1Jegg>/Cdk20<tm1.1Jegg> PMID:28817564; Cdk20<tm1a(KOMP)Wtsi>/Cdk20<tm1a(KOMP)Wtsi> PMID:28817564
- 12aex: 12aex/12aex PMID:15755804
- Deaf1: Deaf1<tm1Sho>/Deaf1<tm1Sho> PMID:14966286; Deaf1<tm1Sho>/Deaf1<+> PMID:14966286
- Tmem67: Tmem67<tm1Dgen>/Tmem67<tm1Dgen> PMID:23283079
- Myh10: Myh10<b2b2437Clo>/Myh10<b2b2437Clo>
- Snx3: Snx3<tm1.1(KOMP)Vlcg>/Snx3<tm1.1(KOMP)Vlcg>
- Men1: Men1<tm1Zqw>/Men1<tm1Zqw> PMID:12782272
- Alx3: Alx3<tm1Hubr>/Alx3<tm1Hubr> PMID:20534379
- H13: H13<tm1b(KOMP)Wtsi>/H13<tm1b(KOMP)Wtsi>
- Tbc1d32: Tbc1d32<bromi>/Tbc1d32<bromi> PMID:20159594; Tbc1d32<Gt(RRF165)Byg>/Tbc1d32<Gt(RRF165)Byg> PMID:20159594; Tbc1d32<bromi>/Tbc1d32<Gt(RRF165)Byg> PMID:20159594; 2 more
- Lmo4: Lmo4<tm1Thr>/Lmo4<tm2Thr> PMID:14966285; Lmo4<tm2Sho>/Lmo4<tm2Sho> PMID:14966286; Lmo4<tm1.1Gng>/Lmo4<tm1.1Gng> PMID:15691703; 1 more
- Slc25a1: Slc25a1<tm1b(EUCOMM)Wtsi>/Slc25a1<tm1b(EUCOMM)Wtsi>
- 97c2: 97c2/97c2 PMID:15755804
- Kif20b: Kif20b<33cex>/Kif20b<33cex> PMID:15755804
- Plxnb2 (plexin B2): Plxnb2<tm1Matl>/Plxnb2<tm1Matl> PMID:17409257; Plxnb2<tm1Rkun>/Plxnb2<tm1Rkun> PMID:17554007; Plxnb2<m597804Hubr>/Plxnb2<m597804Hubr> PMID:21559415
- Atp11a: Atp11a<tm1a(KOMP)Wtsi>/Atp11a<tm1a(KOMP)Wtsi>
- Itpk1: Itpk1<Gt(DTM066)Byg>/Itpk1<Gt(DTM066)Byg> PMID:19482943
- Cnnm2: Cnnm2<tm1.1(KOMP)Vlcg>/Cnnm2<tm1.1(KOMP)Vlcg>
- Grhl2: Grhl2<Gt(E115B04)Wrst>/Grhl2<Gt(E115B04)Wrst> PMID:20978075; Grhl2<Gt(RRU622)Byg>/Grhl2<Gt(RRU622)Byg> PMID:20978075; Grhl2<m1Nisw>/Grhl2<m1Nisw> PMID:21377456; 3 more
- Gldc: Gldc<Gt(EUCG0001d02)Hmgu>/Gldc<Gt(EUCG0001d02)Hmgu> PMID:25736695
- Smg9: Smg9<em1(IMPC)J>/Smg9<em1(IMPC)J> PMID:27018474; Smg9<tm1b(EUCOMM)Wtsi>/Smg9<tm1b(EUCOMM)Wtsi>; Smg9<em1(IMPC)J>/Smg9<em1(IMPC)J>
- Zeb1: Zeb1<tm2Yhi>/Zeb1<tm2Yhi> PMID:9389660
- gpg2: gpg2/gpg2 PMID:19235720
- Greb1l: Greb1l<em1Cjea>/Greb1l<em1Cjea> PMID:29100091
- Ror1: Ror1<tm1.2Meg>/Ror1<tm1.2Meg> PMID:22343533
- Sall2: Sall2<tm1Jkoh>/Sall2<tm1Jkoh> PMID:18818376
- Yy1: Yy1<tm1Yshi>/Yy1<+> PMID:10490658
- Arb2a: Arb2a<Tg(Tyr)TpNpin>/Arb2a<Tg(Tyr)TpNpin> PMID:29311329
- Crebbp: Crebbp<tm1Sis>/Crebbp<tm1Sis> PMID:10906457
- Rpl38: Rpl38<Tss>/Rpl38<+> PMID:10889952
- Jun: Jun<tm6.1(Jund)Wag>/Jun<tm6.1(Jund)Wag> PMID:20300111
- Mosmo: Mosmo<em1Rroh>/Mosmo<em1Rroh> PMID:34486668
- Kdm6a: Kdm6a<tm1.2Kaig>/Y PMID:22949634; Kdm6a<Gt(RRA094)Byg>/Y PMID:23028370; Kdm6a<tm1b(EUCOMM)Wtsi>/Y PMID:23028370
- Sema4c: Sema4c<tm1Matl>/Sema4c<tm1Matl> PMID:21122816
- Kdm2b: Kdm2b<tm1Nobu>/Kdm2b<tm1Nobu> PMID:21220025
- Traf6 (TNF receptor-associated factor 6): Traf6<tm2a(EUCOMM)Wtsi>/Traf6<tm2a(EUCOMM)Wtsi>
- gpg5: gpg5/gpg5 PMID:19235720
- Brd2: Brd2<em1(IMPC)Wtsi>/Brd2<em1(IMPC)Wtsi>
- knyn: knyn/knyn PMID:23469164
- Alkbh1: Alkbh1<tm1Klng>/Alkbh1<tm1Klng> PMID:21072209; Alkbh1<tm1Klng>/Alkbh1<+> PMID:21072209
- b2b2966Clo: b2b2966Clo/b2b2966Clo
- Sec23a: Sec23a<Gt(RRE297)Byg>/Sec23a<Gt(RRE297)Byg> PMID:26494538
- Tmem209: Tmem209<em1(IMPC)Tcp>/Tmem209<em1(IMPC)Tcp>
- Phactr4 (phosphatase and actin regulator 4): Phactr4<Gt(RRA075)Byg>/Phactr4<humdy> PMID:17609112; Phactr4<humdy>/Phactr4<humdy> PMID:17609112; Phactr4<humdy>/Phactr4<humdy> PMID:9636176
- Ski: Ski<tm1Cco>/Ski<tm1Cco> PMID:11731796; Ski<tm1Cco>/Ski<tm1Cco> PMID:9284043; Ski<tm1Cco>/Ski<+> PMID:9284043
- gpg4: gpg4/gpg4 PMID:19235720
- Bmper: Bmper<tm1Ysas>/Bmper<tm1Ysas> PMID:17035289; Bmper<tm2Ysas>/Bmper<tm2Ysas> PMID:17035289; Bmper<tm1Emdr>/Bmper<tm1Emdr> PMID:18789316
- Fkbp1a: Fkbp1a<tm1Zuk>/Fkbp1a<tm1Zuk> PMID:9461216
- Hectd1: Hectd1<opm>/Hectd1<opm> PMID:15755804; Hectd1<opm>/Hectd1<opm> PMID:17442300; Hectd1<Gt(XC266)Byg>/Hectd1<opm> PMID:17442300; 4 more
- Tcof1: Tcof1<tm1Mjd>/Tcof1<+> PMID:10888597; Tcof1<tm1Mjd>/Tcof1<+> PMID:15042714
- Rpl24: Rpl24<Bst>/Rpl24<+> PMID:10049578
- Specc1l: Specc1l<em3Kumc>/Specc1l<em3Kumc> PMID:34302166; Specc1l<em4Kumc>/Specc1l<em4Kumc> PMID:34302166
- Smarcc1: Smarcc1<tm1Rhs>/Smarcc1<+> PMID:11604513
- Marcks: Marcks<tm1Pjb>/Marcks<tm1Pjb> PMID:7862670
- Rf (rib fusion): Rf/Rf; Rf/Rf<+> PMID:7003792
- Apaf1: Apaf1<tm1Her>/Apaf1<tm1Her> PMID:10656767; Apaf1<tm1Mak>/Apaf1<tm1Mak> PMID:9753321; Apaf1<Gt(IRESBetageo)XIX18Pgr>/Apaf1<Gt(IRESBetageo)XIX18Pgr> PMID:18256270; 5 more
- Cyp26a1: Cyp26a1<tm1.1Hmd>/Cyp26a1<tm1.1Hmd> PMID:11157777; Cyp26a1<tm1.1Ptk>/Cyp26a1<tm1.1Ptk> PMID:11157778
- Phgdh: Phgdh<tm1.1Shfu>/Phgdh<tm1.1Shfu> PMID:14645240
- Fuz: Fuz<Gt(OSTGST001398)Lex>/Fuz<Gt(OSTGST001398)Lex> PMID:19767740
- Supt20: Supt20<drey>/Supt20<drey> PMID:16751104; Supt20<Gt(RRK304)Byg>/Supt20<Gt(RRK304)Byg> PMID:16751104
- Dnmt3l: Dnmt3l<tm1Bes>/Dnmt3l<tm1Bes> PMID:11719692
- Mmachc: Mmachc<tm1.1(NCOM)Mfgc>/Mmachc<tm1.1(NCOM)Mfgc> PMID:32941884
- Inka1: Inka1<tm1Will>/Inka1<tm1Will> PMID:20175189
- Nosip: Nosip<Gt(OST138992)Lex>/Nosip<Gt(OST138992)Lex> PMID:25546391
- Ptch1: Ptch1<tm1Zim>/Ptch1<+> PMID:9585239; Ptch1<wig>/Ptch1<wig> PMID:21305688; Ptch1<dl>/Ptch1<tm1Mps> PMID:23897749
- Pign: Pign<em1(IMPC)Mbp>/Pign<em1(IMPC)Mbp>
- Dync2i2: Dync2i2<tm1Blnw>/Dync2i2<tm1Blnw> PMID:28379358
- Sall4: Sall4<tm1Brd>/Sall4<+> PMID:17216607; Sall4<tm1Ryn>/Sall4<+> PMID:16790473; Sall4<tm2Ryn>/Sall4<+> PMID:16790473; 1 more
- F2r: F2r<tm2Cgh>/F2r<tm2Cgh> PMID:20152175
- Pitx2: Pitx2<tm2Sac>/Pitx2<tm2Sac> PMID:10498698
- Cycs: Cycs<tm1Mak>/Cycs<tm1Mak> PMID:15907471
- Ambra1: Ambra1<Gt(pGT1.8geo)1Fcec>/Ambra1<Gt(pGT1.8geo)1Fcec> PMID:17589504
- Gm5544: Gm5544<tm1a(KOMP)Wtsi>/Gm5544<tm1a(KOMP)Wtsi>
- Patz1: Patz1<tm1Pchi>/Patz1<tm1Pchi> PMID:22886576
- Nup50: Nup50<tm1Clur>/Nup50<tm1Clur> PMID:10891500
- Ptpn9: Ptpn9<tm1Dny>/Ptpn9<tm1Dny> PMID:16330817
- Thap11: Thap11<em1Poche>/Thap11<em1Poche> PMID:35013307
- Lpar1: Lpar1<tm1Jch>/Lpar1<tm1Jch> PMID:11087877
- 7a6ex: 7a6ex/7a6ex PMID:15755804
- Rab23: Rab23<opb>/Rab23<opb> PMID:7720556; Rab23<opb2>/Rab23<opb2> PMID:15755804; Rab23<opb2>/Rab23<opb2> PMID:9636176; 1 more
- Tmem107 (transmembrane protein 107): Tmem107<schlei>/Tmem107<schlei> PMID:22698544; Tmem107<tm1Lex>/Tmem107<tm1Lex> PMID:28954202
- Tgif1 (TGFB-induced factor homeobox 1): Tgif1<tm1Dwot>/Tgif1<tm1Dwot> PMID:16428452; Tgif1<tm1Dwot>/Tgif1<+> PMID:16428452; Tgif1<tm1Ychn>/Tgif1<tm1Ychn> PMID:17082251; 1 more
- Zic2: Zic2<tm1Jaru>/Zic2<tm1Jaru> PMID:10677508; Zic2<Ku>/Zic2<Ku> PMID:18617531; Zic2<m1Nisw>/Zic2<m1Nisw> PMID:23413832; 1 more
- Txn2: Txn2<Gt(OST69169)Lex>/Txn2<Gt(OST69169)Lex> PMID:12529397
- Tulp3: Tulp3<tm1Jng>/Tulp3<tm1Jng> PMID:11406614; Tulp3<hhkr>/Tulp3<hhkr> PMID:19223390; Tulp3<hhkr>/Tulp3<tm1Jng> PMID:19223390
- Impa1: Impa1<Rgsc01846>/Impa1<Rgsc01846> PMID:24554717
- Ctnnbip1: Ctnnbip1<tm1Taki>/Ctnnbip1<tm1Taki> PMID:15148409
- Dlx5: Dlx5<tm1Jlr>/Dlx5<tm1Jlr> PMID:10433912; Dlx5<tm1Jlr>/Dlx5<+> PMID:10433912; Dlx5/Dlx6<tm1Levi>/Dlx5/Dlx6<tm1Levi> PMID:12434331; 1 more
- Wdr11: Wdr11<Gt(Ayu21-KBW205)Imeg>/Wdr11<Gt(Ayu21-KBW205)Imeg> PMID:29263200
- Apob: Apob<tm1Unc>/Apob<tm1Unc> PMID:7597652; Apob<tm4Sgy>/Apob<tm4Sgy> PMID:9502790; Apob<tm1Mae>/Apob<tm1Mae> PMID:8921909; 1 more
- Myo10: Myo10<m1J>/Myo10<m1J> PMID:29229982; Myo10<tm1a(KOMP)Wtsi>/Myo10<tm1a(KOMP)Wtsi> PMID:29229982; Myo10<tm1d(KOMP)Wtsi>/Myo10<tm1d(KOMP)Wtsi> PMID:29229982
- Samd1: Samd1<tm1Pfi>/Samd1<tm1Pfi> PMID:36810619
- Dlx6: Dlx5/Dlx6<tm1Levi>/Dlx5/Dlx6<tm1Levi> PMID:12434331
- Nphp3: Nphp3<pol>/Nphp3<pol>
- Tfap2a (transcription factor AP-2, alpha): Tfap2a<tm1Will>/Tfap2a<tm1Will> PMID:8622766; Tfap2a<tm1Jae>/Tfap2a<tm1Jae> PMID:8622765; Tfap2a<tm1Jae>/Tfap2a<+> PMID:11967920; 1 more
- b2b3260Clo: b2b3260Clo/b2b3260Clo
- Tsc1: Tsc1<tm1Chdl>/Tsc1<tm1Chdl> PMID:15888477; Tsc1<tm1Hin>/Tsc1<tm1Hin> PMID:11438694
- Shroom3: Shroom3<Gt(ROSA53)Sor>/Shroom3<Gt(ROSA53)Sor> PMID:10589677; Shroom3<Gt(ROSA53)Sor>/Shroom3<+> PMID:10589677; Shroom3<m1Nisw>/Shroom3<m1Nisw>; 1 more
- Slc25a32: Slc25a32<Gt(IST11480G10)Tigm>/Slc25a32<Gt(IST11480G10)Tigm> PMID:29666258; Slc25a32<em3Liliu>/Slc25a32<em3Liliu> PMID:35727412
- Cc2d2a: Cc2d2a<tm1Asw>/Cc2d2a<tm1Asw> PMID:24947469
- B9d1: B9d1<tm1a(EUCOMM)Wtsi>/B9d1<tm1a(EUCOMM)Wtsi> PMID:21763481
- Aby: Aby/Aby
- Trp53: Trp53<tm1.2Awbr>/Trp53<tm1.2Awbr> PMID:21411755; Trp53<tm2.1Snj>/Trp53<tm2.1Snj> PMID:21127973
- Foxp4: Foxp4<Gt(RRF116)Byg>/Foxp4<Gt(RRF116)Byg> PMID:22542185
- Lias: Lias<nehe>/Lias<nehe> PMID:15755804
- Arfgef2: Arfgef2<tm1Itl>/Arfgef2<+> PMID:22956851; Arfgef2<tm1Itl>/Arfgef2<tm1Itl> PMID:22956851
- Slc25a19: Slc25a19<tm1Mjl>/Slc25a19<tm1Mjl> PMID:17035501
- Scrib (scribbled planar cell polarity): Scrib<crn2>/Scrib<crn2> PMID:21515572
- Mttp: Mttp<tm1Sgy>/Mttp<tm1Sgy> PMID:9671739
- Gpr161: Gpr161<tm1Lex>/Gpr161<tm1Lex> PMID:23332756
- Itgb1: Itgb1<tm1Ehi>/Itgb1<tm1Ehi> PMID:11980921
- Ift122: Ift122<sopb>/Ift122<sopb> PMID:15755804; Ift122<sopb>/Ift122<sopb> PMID:21209331; Mbd4/Ift122<tm1Abc>/Mbd4/Ift122<tm1Abc> PMID:19000668
- Gnb1: Gnb1<Gt(prvSStrap)4B8Yiw>/Gnb1<Gt(prvSStrap)4B8Yiw> PMID:20186915
- Palb2: Palb2<tm1.2Dli>/Palb2<tm1.2Dli> PMID:23657012
- Dynll1: Dynll1<Gt(EUCE0287d04)Hmgu>/Dynll1<Gt(EUCE0287d04)Hmgu> PMID:25294941
- Smad5: Smad5<tm1Zuk>/Smad5<tm1Zuk> PMID:10079226
- Lrp6: Lrp6<Cd>/Lrp6<Cd> PMID:10545599; Lrp6<Gw>/Lrp6<Gw> PMID:15384171; Lrp6<Gt(Ex187)Byg>/Lrp6<Gt(Ex187)Byg> PMID:11029008; 4 more
- Ptk7: Ptk7<b2b2445Clo>/Ptk7<b2b2445Clo>
- st: st/st PMID:16577598
- Ep300: Ep300<tm1Dli>/Ep300<+> PMID:9590171; Ep300<tm1Dli>/Ep300<tm1Dli> PMID:9590171
- Dvl2: Dvl2<tm1Awb>/Dvl2<tm1Awb> PMID:12421720
- Ift172: Ift172<wim>/Ift172<wim> PMID:15755804; Ift172<tm1Lmgd>/Ift172<tm1Lmgd> PMID:18930042
- Nog: Nog<tm1Amc>/Nog<tm1Amc> PMID:16598734; Nog<tm1Amc>/Nog<tm1Amc> PMID:11330864; Nog<tm1Amc>/Nog<tm1Amc> PMID:16712836
- Tead2: Tead2<tm1.1Mldp>/Tead2<tm1.1Mldp> PMID:17868131; Tead2<tm1.1Mldp>/Tead2<+> PMID:17868131
- Psat1: Psat1<tm1a(KOMP)Wtsi>/Psat1<tm1a(KOMP)Wtsi> PMID:23870131
- Scube1: Scube1<tm1Rbya>/Scube1<tm1Rbya> PMID:18303018
- Lamc1: Lamc1<tm1Umr>/Lamc1<tm1Umr> PMID:12122064
- Lama5: Lama5<tm1Jhm>/Lama5<tm1Jhm> PMID:9852162; Lama5<b2b2966.1Clo>/Lama5<b2b2966.1Clo>
- Ranbp1: Ranbp1<Gt(S17-6E1)1.1Sor>/Ranbp1<Gt(S17-6E1)1.1Sor> PMID:25452572
- Sec24b: Sec24b<em1(IMPC)Tcp>/Sec24b<em1(IMPC)Tcp>
- Tcf12: Tcf12<tm2Zhu>/Tcf12<tm2Zhu> PMID:10958665
- Gli3: Gli3<Xt-J>/Gli3<Xt-J> PMID:8387379; Gli3<TgBR>/Gli3<TgBR> PMID:12112872; Gli3<Pdn>/Gli3<Pdn> PMID:7202526; 2 more
- Furin: Furin<tm1Ajmr>/Furin<tm1Ajmr> PMID:9811571
- Bcl10: Bcl10<tm1Mak>/Bcl10<tm1Mak> PMID:11163238; Bcl10<tm1Swm>/Bcl10<tm1Swm> PMID:12910267
- Lrp2: Lrp2<tm1Her>/Lrp2<tm1Her> PMID:8710893; Lrp2<m267Asp>/Lrp2<m267Asp> PMID:20653565
- Fkbp8: Fkbp8<tm1Kei>/Fkbp8<tm1Kei> PMID:18459960
- Pax2: Pax2<tm1Pgr>/Pax2<tm1Pgr> PMID:8951055; Pax2<tm1Pgr>/Pax2<+> PMID:8951055; Pax2<tm1Pgr>/Pax2<tm1Pgr> PMID:15242798; 2 more
- Twist1: Twist1<Pde>/Twist1<Pde> PMID:11350121; Twist1<tm1Bhr>/Twist1<tm1Bhr> PMID:7729687; Twist1<Pas>/Twist1<Pas> PMID:14724733; 2 more
- Ift57: Ift57<tm1Dwni>/Ift57<tm1Dwni> PMID:17027958; Ift57<tm2Dwni>/Ift57<tm2Dwni> PMID:17027958
- Smarca4: Smarca4<tm1Mag>/Smarca4<+> PMID:11163203
- f11ex: f11ex/f11ex PMID:15755804
- Sall1: Sall1<tm1Mrau>/Sall1<tm1Mrau> PMID:12915476
- Trpm6: Trpm6<tm1.1Rws>/Trpm6<tm1.1Rws> PMID:19692351
- Trim71: Trim71<Gt(XA144)Byg>/Trim71<Gt(XA144)Byg> PMID:19098426; Trim71<Gt(XD089)Byg>/Trim71<Gt(XD089)Byg> PMID:19098426; Trim71<em1Ktka>/Trim71<em1Ktka> PMID:35379995
- Sirt1: Sirt1<tm1Fwa>/Sirt1<tm1Fwa> PMID:12960381; Sirt1<tm1.1Cxd>/Sirt1<+> PMID:18835033
- Vangl2: Vangl2<em1(IMPC)Mbp>/Vangl2<em1(IMPC)Mbp>
- Hmx1 (H6 homeobox 1): Hmx1<dmbo>/Hmx1<dmbo> PMID:19379485
- Gli2: Gli2<tm1Blnw>/Gli2<tm1Blnw> PMID:19056373
- Jmjd6: Jmjd6<tm1Gbf>/Jmjd6<tm1Gbf> PMID:15345036
- Bag6: Bag6<tm1Pmc>/Bag6<tm1Pmc> PMID:16287848
- Pax3: Pax3<Sp-1H>/Pax3<Sp-1H> PMID:7976186; Pax3<Sp-2H>/Pax3<Sp-2H> PMID:10699180; Pax3<Sp-d>/Pax3<Sp-d> PMID:2763211; 10 more
- hle: hle/hle PMID:19614604
- Plod3: Plod3<ugli>/Plod3<ugli> PMID:29208648
- Alx1: Alx1<em1Jian>/Alx1<em1Jian> PMID:35127681
- Cited2: Cited2<tm1Jpmb>/Cited2<tm1Jpmb> PMID:11823447; Cited2<tm1Bha>/Cited2<tm1Bha> PMID:11694877; Cited2<tm1Ycy>/Cited2<tm1Ycy> PMID:12149478; 2 more
- Xrcc2: Xrcc2<tm1Jtk>/Xrcc2<tm1Jtk> PMID:11118202
- Rybp: Rybp<tm1Nisa>/Rybp<+> PMID:16055728
- Rala: Rala<tm1.1Cjm>/Rala<tm1.1Cjm> PMID:23063435; Rala<Gt(DD1113)Wtsi>/Rala<Gt(DD1113)Wtsi> PMID:23063435; Rala<tm1a(EUCOMM)Wtsi>/Rala<tm1a(EUCOMM)Wtsi>
- b2b1963Clo: b2b1963Clo/b2b1963Clo
- Hes1: Hes1<tm1Fgu>/Hes1<tm1Fgu> PMID:8543157
- Axin2: Axin2<canp>/Axin2<canp> PMID:21555575
- Gadd45a: Gadd45a<tm1Ajf>/Gadd45a<tm1Ajf> PMID:10508513
- Zic3: Zic3<tm1Bca>/Y PMID:23184148; Zic3<tm1Bca>/Zic3<tm1Bca> PMID:23184148; Zic3<Bn>/Zic3<Bn> PMID:1018005; 3 more
- Rpgrip1l: Rpgrip1l<tm1Urt>/Rpgrip1l<tm1Urt> PMID:17553904
- Mib2: Mib2<tm1Art>/Mib2<tm1Art> PMID:17987667
- Sufu: Sufu<rgsc2062>/Sufu<rgsc2062> PMID:25760946; Sufu<rgsc2075>/Sufu<rgsc2075> PMID:25760946
- Cnn3: Cnn3<tm1.2Hjum>/Cnn3<tm1.2Hjum> PMID:26046660
- gpg1: gpg1/gpg1 PMID:19235720
- Grhl3: Grhl3<tm1Jane>/Grhl3<tm1Jane> PMID:14608380; Grhl3<tm1Bogi>/Grhl3<tm1Bogi> PMID:16949565; Grhl3<ct>/Grhl3<ct> PMID:42071; 2 more
- Casp9: Casp9<tm1Flv>/Casp9<tm1Flv> PMID:9708735
- Colgalt1: Colgalt1<fosse>/Colgalt1<fosse> PMID:29208648

Identifier: MP:0000914
Synonyms: cranial hernia; exencephalia
Parent terms: is a abnormal nervous system development
